Organism: Schizosaccharomyces pombe
Source: Gene Ontology annotations
Aspect: biological process
Evidence codes: EXP inferred from experiment

Genes annotated directly (1):
- mto1 (gamma tubulin complex linker Mto1): involved in, EXP (happens during mitotic M phase) PMID:19001497; EXP (happens during mitotic interphase) PMID:19001497

GO term: astral microtubule nucleation
The 'de novo' formation of an astral microtubule, in which tubulin heterodimers form metastable oligomeric aggregates, some of which go on to support formation of a complete microtubule.
Identifier: GO:0030954
Parent terms: is a astral microtubule organization; is a microtubule nucleation by microtubule organizing center
